Organism: Homo sapiens
Source: miEAA, GO Annotations indirect mature

microRNAs (343):
hsa-let-7g-5p, hsa-miR-6715a-3p, hsa-miR-409-3p, hsa-miR-4784, hsa-miR-3187-3p, hsa-miR-4277, hsa-miR-3065-3p, hsa-miR-7111-5p, hsa-miR-548d-3p, hsa-miR-4691-5p, hsa-miR-1910-3p, hsa-miR-5584-5p, hsa-miR-5192, hsa-miR-2467-3p, hsa-miR-6798-5p, hsa-miR-663a, hsa-miR-619-5p, hsa-miR-6880-5p, hsa-miR-541-5p, hsa-miR-6792-3p, hsa-miR-4707-5p, hsa-miR-636, hsa-miR-148b-3p, hsa-miR-3924, hsa-miR-4650-5p,
hsa-miR-656-3p, hsa-miR-202-3p, hsa-miR-6127, hsa-miR-1343-5p, hsa-miR-98-5p, hsa-miR-15b-5p, hsa-miR-766-5p, hsa-miR-744-5p, hsa-miR-6791-5p, hsa-miR-329-3p, hsa-miR-4500, hsa-miR-377-5p, hsa-miR-367-5p, hsa-miR-548bb-3p, hsa-miR-6887-3p, hsa-miR-7843-3p, hsa-miR-744-3p, hsa-miR-6747-3p, hsa-miR-149-5p, hsa-miR-6759-5p, hsa-miR-4756-3p, hsa-miR-6870-5p, hsa-miR-5003-3p, hsa-miR-4716-3p, hsa-miR-6077,
hsa-miR-4763-3p, hsa-miR-1281, hsa-miR-603, hsa-miR-6086, hsa-miR-4667-5p, hsa-miR-1228-3p, hsa-miR-6787-5p, hsa-miR-128-3p, hsa-miR-3714, hsa-miR-1260b, hsa-miR-548s, hsa-miR-27a-3p, hsa-miR-4756-5p, hsa-miR-545-5p, hsa-miR-558, hsa-miR-124-3p, hsa-miR-3674, hsa-miR-505-5p, hsa-miR-6763-3p, hsa-miR-3974, hsa-miR-4701-5p, hsa-miR-3150b-3p, hsa-miR-4723-5p, hsa-miR-4698, hsa-let-7e-5p,
hsa-miR-6730-5p, hsa-miR-615-3p, hsa-miR-1972, hsa-miR-504-3p, hsa-miR-588, hsa-miR-27b-3p, hsa-miR-544b, hsa-miR-3907, hsa-miR-548m, hsa-miR-7975, hsa-miR-3612, hsa-miR-874-5p, hsa-let-7b-5p, hsa-miR-1909-3p, hsa-miR-4437, hsa-miR-6795-3p, hsa-miR-6814-5p, hsa-miR-6785-5p, hsa-miR-6722-3p, hsa-miR-493-5p, hsa-miR-4735-3p, hsa-miR-216a-3p, hsa-miR-362-3p, hsa-miR-4700-5p, hsa-miR-3135b,
hsa-miR-4481, hsa-miR-605-3p, hsa-miR-4423-5p, hsa-miR-3692-3p, hsa-let-7f-5p, hsa-miR-551b-5p, hsa-miR-17-5p, hsa-miR-371a-5p, hsa-miR-4292, hsa-miR-4272, hsa-miR-186-5p, hsa-miR-5090, hsa-miR-4634, hsa-miR-6784-5p, hsa-miR-4430, hsa-miR-4279, hsa-miR-7106-5p, hsa-miR-615-5p, hsa-miR-144-3p, hsa-miR-147a, hsa-miR-6778-3p, hsa-miR-512-3p, hsa-miR-6825-5p, hsa-miR-6715b-3p, hsa-miR-513b-5p,
hsa-miR-24-3p, hsa-miR-6080, hsa-miR-4510, hsa-miR-190a-3p, hsa-miR-1224-3p, hsa-miR-6772-5p, hsa-miR-6868-3p, hsa-miR-6818-5p, hsa-miR-1237-3p, hsa-miR-6772-3p, hsa-miR-21-5p, hsa-miR-6797-5p, hsa-miR-1260a, hsa-miR-33a-5p, hsa-miR-335-5p, hsa-miR-186-3p, hsa-miR-134-3p, hsa-miR-609, hsa-miR-552-3p, hsa-miR-7847-3p, hsa-miR-6133, hsa-miR-296-5p, hsa-miR-6893-5p, hsa-miR-185-5p, hsa-miR-150-5p,
hsa-miR-505-3p, hsa-miR-6852-5p, hsa-miR-6807-5p, hsa-miR-548z, hsa-miR-140-5p, hsa-miR-16-1-3p, hsa-miR-1321, hsa-miR-5088-5p, hsa-miR-5089-5p, hsa-miR-3065-5p, hsa-miR-466, hsa-miR-940, hsa-miR-126-5p, hsa-miR-4487, hsa-miR-4644, hsa-let-7c-5p, hsa-miR-5683, hsa-miR-34a-5p, hsa-miR-4732-5p, hsa-miR-1306-5p, hsa-miR-548x-3p, hsa-miR-1249-5p, hsa-miR-30d-3p, hsa-miR-520f-3p, hsa-miR-6826-3p,
hsa-miR-6511a-5p, hsa-miR-6832-5p, hsa-miR-4800-3p, hsa-miR-4324, hsa-miR-524-3p, hsa-miR-455-3p, hsa-miR-4672, hsa-miR-4760-3p, hsa-miR-1267, hsa-miR-4699-3p, hsa-miR-335-3p, hsa-miR-4652-3p, hsa-miR-4468, hsa-miR-212-5p, hsa-miR-4796-3p, hsa-miR-6132, hsa-miR-498-5p, hsa-miR-1207-5p, hsa-miR-7855-5p, hsa-miR-3141, hsa-miR-4539, hsa-miR-195-5p, hsa-miR-548ac, hsa-miR-3191-5p, hsa-miR-4257,
hsa-miR-33b-5p, hsa-miR-4678, hsa-miR-4731-5p, hsa-miR-423-5p, hsa-miR-376a-3p, hsa-miR-26a-2-3p, hsa-miR-6793-5p, hsa-miR-25-5p, hsa-miR-6833-3p, hsa-miR-331-3p, hsa-miR-548am-3p, hsa-miR-6883-5p, hsa-let-7b-3p, hsa-miR-5698, hsa-miR-6799-5p, hsa-miR-548aq-3p, hsa-miR-30a-5p, hsa-miR-15a-3p, hsa-miR-4786-3p, hsa-miR-4728-5p, hsa-let-7i-5p, hsa-miR-376c-3p, hsa-miR-6499-3p, hsa-miR-7162-3p, hsa-miR-2355-3p,
hsa-miR-6504-3p, hsa-miR-4433a-5p, hsa-miR-6890-5p, hsa-miR-421, hsa-miR-6731-3p, hsa-miR-6809-3p, hsa-miR-6775-5p, hsa-miR-1200, hsa-miR-26b-5p, hsa-miR-6808-5p, hsa-miR-3941, hsa-miR-4722-3p, hsa-miR-5186, hsa-miR-3175, hsa-miR-424-5p, hsa-miR-6727-3p, hsa-miR-302c-3p, hsa-miR-660-3p, hsa-miR-4448, hsa-miR-130b-5p, hsa-miR-939-5p, hsa-miR-4740-3p, hsa-miR-6501-5p, hsa-miR-4695-5p, hsa-miR-8485,
hsa-miR-6840-3p, hsa-miR-520g-3p, hsa-miR-125b-2-3p, hsa-miR-1-3p, hsa-miR-26a-1-3p, hsa-miR-4435, hsa-miR-4455, hsa-miR-711, hsa-miR-149-3p, hsa-miR-4768-5p, hsa-miR-142-3p, hsa-miR-3652, hsa-miR-1296-5p, hsa-miR-376b-3p, hsa-miR-7704, hsa-miR-4268, hsa-miR-665, hsa-miR-6129, hsa-miR-4682, hsa-miR-650, hsa-miR-4306, hsa-miR-3129-3p, hsa-miR-6836-5p, hsa-miR-1827, hsa-miR-1976,
hsa-miR-4473, hsa-miR-525-3p, hsa-miR-3943, hsa-miR-136-5p, hsa-miR-5196-3p, hsa-miR-580-3p, hsa-miR-6794-5p, hsa-miR-4719, hsa-miR-4739, hsa-miR-4789-3p, hsa-miR-1908-5p, hsa-miR-676-3p, hsa-miR-30a-3p, hsa-miR-6130, hsa-miR-6506-5p, hsa-miR-513a-5p, hsa-miR-6873-5p, hsa-miR-5589-5p, hsa-miR-7159-5p, hsa-miR-6516-5p, hsa-let-7d-5p, hsa-miR-4745-5p, hsa-miR-122-5p, hsa-miR-5011-5p, hsa-miR-3911,
hsa-miR-548j-3p, hsa-miR-30e-3p, hsa-miR-1247-3p, hsa-miR-7151-3p, hsa-miR-548h-3p, hsa-miR-18b-5p, hsa-miR-197-3p, hsa-miR-7160-3p, hsa-miR-1225-3p, hsa-miR-548aj-3p, hsa-miR-5583-5p, hsa-miR-3160-3p, hsa-miR-18a-5p, hsa-miR-143-5p, hsa-miR-497-5p, hsa-miR-16-5p, hsa-miR-3150a-3p, hsa-miR-93-3p, hsa-miR-548ah-3p, hsa-miR-4458, hsa-miR-584-3p, hsa-miR-3679-3p, hsa-miR-4327, hsa-let-7a-5p, hsa-miR-4738-5p,
hsa-miR-3681-3p, hsa-miR-320c, hsa-miR-6748-5p, hsa-miR-432-5p, hsa-miR-539-5p, hsa-miR-1248, hsa-miR-4311, hsa-miR-7977, hsa-miR-106b-5p, hsa-miR-8089, hsa-miR-4710, hsa-miR-15a-5p, hsa-miR-548ae-3p, hsa-miR-5587-3p, hsa-miR-520h, hsa-miR-8064, hsa-miR-6763-5p, hsa-miR-4693-3p

microRNA set: positive regulation of dendrite extension (GO:1903861)
